Organism: Homo sapiens
Source: GenCC gene-disease validity submissions

Genes (1):
- PNPLA6 (patatin like domain 6, lysophospholipase): supportive (autosomal recessive, Orphanet) PMID:25480986

Disease: trichomegaly-retina pigmentary degeneration-dwarfism syndrome
Identifier: MONDO:0010152
